Transcription factor: BCL11B (BCL11 transcription factor B)
Species: Homo sapiens
Database: ChEA3 tissue library, ovary
Content: genes co-expressed with the factor in samples of this tissue

Co-expressed genes (300):
IGHA1, LIMD2, NLRC3, FERMT3, SELPLG, CCL21, MMP9, TIFAB, TMC8, CD37, RASGRP2, HBA1, FCMR, SPN, IKZF1, ZAP70, CD27, WDFY4, TRBC1, PTPRCAP, CTB-133G6.1, CACNA1H, TNFRSF4, CD22, RBM33,
MPEG1, IGLV1-51, CARMIL2, ATP2A3, CD79B, IRF8, SEPTIN1, CD3E, NAPSB, CD79A, MS4A1, PPEF1, ADGRG5, NLRP1, MNT, GGA2, TRAC, SKIDA1, H2BP1, ZNF652, TRAF1, IGHVIV-44-1, EVL, HBZP1, PF4,
ARHGAP45, NHSL2, CORO1A, SH2D3C, NKD2, SASH3, IGLV10-67, TIGIT, SLC22A20P, RP11-404F10.5, ZBTB12BP, MYO1G, NLRC5, IL2RB, IGLL5, LCP2, MEF2C, ITGAL, DLGAP3, CCDC88C, AKNA, TRBC2, GRAP, NRROS, PRKD2,
AXIN1, MAPK9, JAK3, IGHG2, AC233755.1, CAMK4, TBC1D10C, CD68, CSF2RBP1, ZNF446, CHRM2, NUS1P1, POM121, CCL19, GSE1, ABCB5, EVI2B, CD19, RPL7L1P4, VEGFB, KDM2B, RAC2, BAZ2A, ALDH7A1P2, ANKRD44,
STAT5A, SSX5, FAM180B, FCGR2A, GP1BA, PTK2B, S1PR4, TBC1D27P, POU2F2, RASAL3, CD7, CPNE5, LILRA4, D2HGDH, MAP4K1, PRKCB, TCL1A, TIRAP, SEPTIN5, LIMD1, DGKA, TMPRSS13, ARHGAP30, WDR90, LDLRAD4,
TENT5C, PSD4, IGLV7-43, IGHG3, LGALS9, IGKV1-12, NFATC1, CHRNB1, CD99P1, RP11-638L3.2, GRAP2, IGHD, STAB1, ZNF75A, TAGAP, GZMM, CBFA2T3, KLHL6, IGLV9-49, CD72, IGHG4, KMT2B, IGKV1OR2-108, HIVEP3, LMTK1,
ADRA2A, ARHGAP4, NOS1, RNH1, LCK, SBF1, BTF3P4, PLCB2, HINT3, HLX, AGAP2, TYMP, IGLV4-69, FGD2, CSK, TNFRSF13C, GFI1, PSKH1, CXCL13, GMIP, PRF1, TLE3, APBA3, IL21R, AC003006.7,
IGKV1-9, CH17-60O17.4, ESCO1, SYNPO2L, KATNAL1, RP11-106M3.2, PLA2G2D, TBC1D22A, SIT1, CH17-38B12.4, IGHV1-46, ITGB7, NDUFS7, MZB1, IL17REL, SLC25A42, NOTCH1, C1QC, PLVAP, ZBTB45, MEF2D, GOLGA2P11, ITGB2, GGN, AC016739.2,
ACAP1, PAX4, CTDP1, IGKV2D-30, ADCY9, SETD1B, RP11-512N21.1, TAS1R3, ADGRA2, CARD11, CD4, KCNC4, GRK2, LDB3, CYBC1, KRT72, OBSCN, CXCR3, HNRNPA1L3, RP5-877J2.1, APLNR, XKR6, GRK3, CARNS1, KCNJ10,
ADCY7, EXOC3L4, VWF, PDCD1, SCNN1D, FBXL15, DOCK2, ANKRD13D, TLR9, TMEM116, RARA, CXXC1, IGHVII-60-1, IGKV1D-16, IGLV3-27, RP11-812E19.9, FBLN2, CCDC32, GIGYF1, SIPA1, MAU2, SCML4, PSMB10, CCAR1, GIMAP5,
IGHG1, TRAV8-4, ERICH1, UNKL, KIF21B, ZNF746, GUK1, SEPTIN3, MAX, ARHGAP9, PTGER4, RP11-188C12.2, FBXL14, ANOS2P, DND1P1, TMEM119, SDHAP2, DOCK8, KLF2, LFNG, TCIRG1, RP11-693N9.2, ZNF565, CREBBP, COPE,
GTPBP1, TNFSF12, KXD1, IGHV1-69, PKD1P5, PREX1, CLDN5, H2BP2, CLN6, RP1-203P18.1, IGKV1-39, SDF2L1, INPP5D, TECPR1, SEMA4A, LILRB1, SNX20, CST3, DUSP22, PACS2, MGAT3, IGHA2, IGLV5-45, PYGM, ADCY4
